Disease: Metaplastic carcinoma of breast
Species: Homo sapiens
Database: DisGeNET, all sources
UMLS: C1334708
Class: Neoplastic Process

Score 0.1 to 0.3 (1):
CCN6

Score below 0.1, mostly text-mined (30):
EGFR, ERBB2, PIK3CA, PIK3CB, PIK3CD, PIK3CG, BRCA1, TP53, AKT1, AR, BRCA2, CD34, CDK4, DCN, EP300, FBN1, NR3C1, LMNA, MDM2, MET, NF1, CCN3, ABCB1, PLXNA1, RPL10,
MED12, SEPTIN6, CD274, PRRX2, IMP3
